Organism: Drosophila melanogaster
Source: Alliance of Genome Resources curated wild-type expression

Genes expressed here (5):
- DAT (Dopamine transporter): (adult stage, in situ reporter) PMID:30801246
- Ddc (Dopa decarboxylase): (adult stage, in situ reporter) PMID:22902500
- fru (fruitless): (adult stage, immunohistochemistry) PMID:24440391
- Oamb (Octopamine receptor in mushroom bodies): (adult stage, in situ reporter) PMID:25728694; (adult stage, in situ reporter) PMID:25262493; 1 more
- ple (pale): (adult stage, in situ reporter) PMID:25535793

Structure: dopaminergic PAM neuron 1
Dopaminergic neuron of the PAM cluster whose axon projects to the gamma lobe slice 5 (Aso et al., 2014). Its dendrites arborize in the superior medial protocerebrum (Aso et al., 2014). There are around 20 neurons of this type in each hemisphere (Aso et al., 2014; Li et al., 2020; Otto et al., 2020). These neurons form the adult fruitless aSP13 lineage clone (Aso et al., 2014; Zhao et al., 2018).
Identifier: FBbt:00111015
Synonyms: adult fruitless aSP13 neuron; DAN-aSP13; PAM-01; PAM-gamma5; PAM01
Parent terms: is a DALcm1 Notch ON hemilineage neuron; is a adult dopaminergic PAM neuron; is a adult fruitless aSP-d neuron
